Organism: Macaca mulatta
Source: Gene Ontology annotations
Aspect: biological process
Evidence codes: IBA biological aspect of ancestor

Genes annotated directly (1):
- AIDA (axin interactor, dorsalization associated): involved in, IBA

GO term: negative regulation of JUN kinase activity
Any process that stops, prevents, or reduces the frequency, rate or extent of JUN kinase activity.
Identifier: GO:0043508
Synonyms: down regulation of JNK activity; down-regulation of JNK activity; downregulation of JNK activity; negative regulation of JUNK activity
Parent terms: is a negative regulation of MAP kinase activity; is a regulation of JUN kinase activity; is a negative regulation of JNK cascade
